Transcription factor: ces-2 (Transcription factor ces-2)
Species: Caenorhabditis elegans
Database: TFLink, small- and large-scale evidence

Targets (1):
- lin-48 (Transcription factor ovo-like homolog lin-48)
